(S)-FELODIPINE
Homo sapiens, Probes & Drugs

Targets (10):
- LEF: biochemical pActivity 5.6
- CYP2C9 (cytochrome P450 family 2 subfamily C member 9): biochemical pActivity 6.6
- HPGD (15-hydroxyprostaglandin dehydrogenase): biochemical pActivity 4.85
- ALDH1A1 (aldehyde dehydrogenase 1 family member A1): biochemical pActivity 4.84
- HIF1A (hypoxia inducible factor 1 subunit alpha): biochemical pActivity 5.0
- CYP1A2 (cytochrome P450 family 1 subfamily A member 2): biochemical pActivity 4.9
- KDM4E (lysine demethylase 4E): biochemical pActivity 4.85
- CYP2C19 (cytochrome P450 family 2 subfamily C member 19): biochemical pActivity 5.9
- HSD17B10 (hydroxysteroid 17-beta dehydrogenase 10): biochemical pActivity 4.8
- CYP3A4 (cytochrome P450 family 3 subfamily A member 4): biochemical pActivity 5.4
